Organism: Mus musculus
Source: CellMarker 2.0
Tissue: Brain
Condition: normal

Marker genes (1):
- Ptprc (protein tyrosine phosphatase receptor type C): experiment (PMID 35226341)

Cell type: Pan-immune cell, Brain
Papers: RAGE Inhibitors as Alternatives to Dexamethasone for Managing Cerebral Edema Following Brain Tumor Surgery. Neurotherapeutics : the journal of the American Society for Experimental 2022 (PMID 35226341)
